# resistance to chemicals: decreased (tetracycline)

Organism: Saccharomyces cerevisiae S288C
Source: Saccharomyces Genome Database phenotype annotations

Genes whose perturbation gives this phenotype (28):
- VMA22 (Vma22p): null, heterozygous diploid, systematic mutation set PMID:14718172
- SRB5 (Srb5p): null, heterozygous diploid, systematic mutation set PMID:14718172
- HMX1 (Hmx1p): null, heterozygous diploid, systematic mutation set PMID:14718172
- SDS3 (Sds3p): null, heterozygous diploid, systematic mutation set PMID:14718172
- YKL063C (uncharacterized protein): null, heterozygous diploid, systematic mutation set PMID:14718172
- RPD3 (histone deacetylase RPD3): null, heterozygous diploid, systematic mutation set PMID:14718172
- NUP53 (FG-nucleoporin NUP53): null, heterozygous diploid, systematic mutation set PMID:14718172
- GAL11 (Gal11p): null, heterozygous diploid, systematic mutation set PMID:14718172
- GSR1 (Gsr1p): null, heterozygous diploid, systematic mutation set PMID:14718172
- RIM2 (Rim2p): null, heterozygous diploid, systematic mutation set PMID:14718172
- CDC73 (Cdc73p): null, heterozygous diploid, systematic mutation set PMID:14718172
- ISU1 (iron-binding protein ISU1): null, heterozygous diploid, systematic mutation set PMID:14718172
- TOM40 (TOM complex pore protein TOM40): null, heterozygous diploid, systematic mutation set PMID:14718172
- ALP1 (arginine permease ALP1): null, heterozygous diploid, systematic mutation set PMID:14718172
- HAP4 (transcription factor HAP4): null, heterozygous diploid, systematic mutation set PMID:14718172
- SLS1 (Sls1p): null, heterozygous diploid, systematic mutation set PMID:14718172
- YGL024W: null, heterozygous diploid, systematic mutation set PMID:14718172
- YPL182C: null, heterozygous diploid, systematic mutation set PMID:14718172
- URA2 (bifunctional carbamoylphosphate synthetase/aspartate transcarbamylase): null, heterozygous diploid, systematic mutation set PMID:14718172
- FCP1 (protein serine/threonine phosphatase): null, heterozygous diploid, systematic mutation set PMID:14718172
- ERG28 (Erg28p): null, systematic mutation set PMID:12543677
- YER188W (uncharacterized protein): null, heterozygous diploid, systematic mutation set PMID:14718172
- PGD1 (Pgd1p): null, heterozygous diploid, systematic mutation set PMID:14718172
- MOB2 (Mob2p): null, heterozygous diploid, systematic mutation set PMID:14718172
- ADH1 (alcohol dehydrogenase ADH1): null, systematic mutation set PMID:12543677
- ERV1 (flavin-linked sulfhydryl oxidase): null, heterozygous diploid, systematic mutation set PMID:14718172
- PCT1 (choline-phosphate cytidylyltransferase): null, heterozygous diploid, systematic mutation set PMID:14718172
- RSO55 (Rso55p): null, classical genetics PMID:33686140

Parent terms: is a resistance to chemicals: decreased
